# Regulation of RAC1 activity

Organism: Mus musculus
Source: NCI-Nature Pathway Interaction Database, Enrichment Map gene sets
Note: members projected from human orthologs

Genes (35):
Abi1 Abr Arhgap1 Arhgap17 Arhgap9 Arhgdia Arhgef2 Arhgef25 Arhgef6 Arhgef7 Bcr Def6 Dock1 Dock2 Dock6 Elmo1 Eps8 Kalrn Mcf2 Ngef Prex1 Rac1 Racgap1 Ralbp1 Rap1gds1
Rasgrf1 Rasgrf2 Sos1 Spata13 Tiam1 Tiam2 Trio Vav1 Vav2 Vav3
